positive regulation of cellular senescence
Canis lupus familiaris, Gene Ontology annotations

Any process that activates or increases the frequency, rate or extent of cellular senescence.

Identifier: GO:2000774
Parent terms: is a positive regulation of cellular process; is a regulation of cellular senescence
Regulates: positively regulates cellular senescence
Aspect: biological process
Evidence codes: IEA electronic annotation

Genes annotated directly: involved in, IEA (5):
ABI3, B2M, EEF1E1, PAWR, YPEL
